congenital myasthenic syndrome 8
Homo sapiens, Rat Genome Database disease ontology annotations

A congenital myasthenic syndrome characterized by autosomal recessive inheritance of prominent defects of both the pre- and postsynaptic regions and muscle weakness that has material basis in homozygous or compound heterozygous mutation in the AGRN gene on chromosome 1p.

Identifier: DOID:0110657
Synonyms: CMS8; CMSPPD; congenital myasthenic syndrome 8 with pre- and postsynaptic defects; congenital myasthenic syndrome due to agrin deficiency; congenital myasthenic syndrome, with pre- and postsynaptic defects
Parent terms: is a autosomal recessive disease; is a congenital myasthenic syndrome
Evidence codes: IAGP association of genotype and phenotype; ISS sequence or structural similarity

Genes annotated directly (1):
- AGRN (agrin): IAGP from ClinVar; IAGP from OMIM; IAGP from ClinVar PMID:16199547; 9 more
